Organism: Saccharomyces cerevisiae S288C
Source: Saccharomyces Genome Database phenotype annotations

Genes whose perturbation gives this phenotype (1):
- PDR5 (ATP-binding cassette multidrug transporter PDR5): overexpression, classical genetics PMID:25019981

Phenotype: resistance to chemicals: increased (dodecyl(triphenyl)phosphonium)
Parent terms: is a resistance to chemicals: increased
